# RHOQ

Organism: Homo sapiens
Source: Harmonizome dataset Pathway Commons Protein-Protein Interactions
Set type: interacting protein
Association: protein-protein associations from low-throughput or high-throughput protein-protein interaction data
Measurement: association by data aggregation

ras homolog family member Q. This gene encodes a member of the Rho family of small GTPases, which cycle between inactive GDP-bound and active GTP-bound states and function as molecular switches in signal transduction cascades. Rho proteins promote reorganization of the actin cytoskeleton and regulate cell shape, attachment, and motility. The encoded protein is an important signalling protein for sarcomere assembly and has been shown to play a significant role in the exocytosis of the solute carrier family 2, facilitated glucose transporter member 4 and other proteins, possibly acting as the signal that turns on the membrane fusion machinery. Three related pseudogene have been identified on chromosomes 2 and 14. [provided by RefSeq, Aug 2011] (NCBI Entrez Gene Database, 23433)

Genes (155):
A2M, ABR, ACTA1, ACTA2, ACTB, ACTBL2, ACTC1, ACTG1, ACTG2, ACTR2, AKAP13, ARAP1, ARAP2, ARAP3, ARHGAP1, ARHGAP11A, ARHGAP11B, ARHGAP12, ARHGAP15, ARHGAP17, ARHGAP18, ARHGAP19, ARHGAP20, ARHGAP22, ARHGAP23,
ARHGAP24, ARHGAP25, ARHGAP26, ARHGAP28, ARHGAP29, ARHGAP30, ARHGAP31, ARHGAP33, ARHGAP35, ARHGAP36, ARHGAP39, ARHGAP4, ARHGAP40, ARHGAP44, ARHGAP45, ARHGAP5, ARHGAP6, ARHGAP8, ARHGAP9, ARHGEF11, ARHGEF12, ARHGEF16, ARHGEF17, ARHGEF18, ARHGEF2,
ARHGEF3, ARHGEF4, ARHGEF6, ARHGEF7, ARHGEF9, BCR, CALM1, CBL, CDC42BPA, CDC42BPG, CDC42EP1, CDC42EP2, CDC42EP3, CDC42EP4, CHN1, CHN2, COPB1, COPG1, CRK, DEPDC1B, DEPDC7, DLC1, DLG4, DOCK8, ECT2,
ELAVL1, EXOC1, EXOC2, EXOC3, EXOC4, EXOC5, EXOC6, EXOC7, EXOC8, F2RL2, FAM13A, FAM13B, FGD1, FGD2, FGD3, FGD4, GMIP, GOPC, GRIK1, GRIK2, GRIK3, GRIK4, GRIK5, GRIN1, GRIN2A,
GRIN2B, GRIN2C, GRIN2D, GRIN3A, HAP1, HTT, INPP5B, ITSN1, KALRN, MCF2, MCF2L, MYO1C, MYO9B, NET1, NGEF, OBSCN, OCRL, OPHN1, PAK1, PARD6A, PARD6B, PFN1, PIK3R2, PLEKHG2, PLEKHG5,
PRKCI, PRKCZ, RACGAP1, RALA, RALBP1, RAPGEF1, RASGRF2, SH2B2, SLC2A4, SORBS1, SOS1, SOS2, SRGAP1, SRGAP2, SRGAP3, STARD13, STARD8, SYDE1, SYDE2, TAGAP, TIAM1, TIAM2, TRIO, TRIP10, UBC,
VAV1, VAV2, VAV3, WAS, WASL

Link: http://www.ncbi.nlm.nih.gov/gene/23433
